Organism: Homo sapiens
Source: ChEA3 tissue library, prostate
Content: genes co-expressed with the factor in samples of this tissue

Co-expressed genes (300):
CREB1, ZNF808, POLR1HASP, TAOK1, ZNF586, SPDYE1, BMS1P1, HAPSTR1, LRRC37B, TMF1, ZNF154, HMBOX1, KCNJ13, ZNF417, ZRANB1, SUZ12P1, INO80D, ZNF518A, ACVR2A, GAN, SLC71A3P, PARGP1, PDXDC2P, EIF4ENIF1, USP3,
UHRF2P1, NFATC3, SPDYE5, UBE2Q2P2, ZNF345, SPOPL, SUGT1, ARK2N, ZNF525, EPC1, FBXL13, TPTEP1, BMS1P2, RP11-815J4.6, MAP3K1, TAF1, ZNF708, UBXN8, ZNF529, SBF2, AF011889.5, RP11-174O3.3, TIMM23B, OR2A9P, NBPF1,
RNF103, CCPG1, TRMT44, CD99P1, KANSL1L, UBN2, STX17, TTC6, ZNF267, ATF7, HLA-L, TIAM2, RBM12B, ZNF81, PDPK2P, RIC1, EIF2AK3, WDFY3, RP11-726G1.1, RP11-252A24.2, ZNF462, TET2, ZNF813, ZNF254, ZNF28,
PDXDC1, XRN1, ZNF550, FNIP1, ZNF839P1, PLGLB1, PRICKLE2, DUXAP9, ZNF549, LRRC37A3, ZNF280D, NKAPP1, ZNF507, ZNF493, LRRC37BP1, BBOF1, EP300, RP11-295P9.13, RP11-317B17.4, KIF27, TMEM161B, CYP2G1P, SIAH1, RP11-33B1.1, FDPSP7,
BRAF, TAB3, SMG1P1, DCP1A, KMT2C, ZNF407, PLEKHM3, ZNF611, SMIM31, CCDC180, CECR7, CLCP1, ZNF721, ZNF737, CASP8AP2, RP11-477J21.2, ZNF761, BIRC6, RP11-255H23.2, ZNF765, AP000769.1, NFAT5, RAB40A, SUGT1P3, RPL7P52,
LATS1, IPO5P1, MRPS31P5, ZNF608, ZNF528, UBE2Q2P1, TTBK2, SUGT1P2, ULK4, CSNK1G1, FAM153B, MKLN1, ZNF160, CBR3, ASXL3, YTHDF3, RP11-381O7.3, ZNF773, TET1, LRP2BP, DIAPH2, ZNF780B, ZNF782, CPEB2, ZNF816,
GPATCH2L, TTN, CDK12, FOXN3, ATOSA, ZNF512, ZNF197, GCC2, GTF2IP12, AGO2, RP3-449O17.1, BMS1P22, PRR14L, ZC3H12B, CARINH, ZNF552, SMG1, ERCC6L2, AC006116.20, RP11-55J15.2, DTWD1, USP49, ZNF606, SMIM8, TPTE2P5,
PKD1L3, TULP4, USP6NL, AKAP13, RAB27B, SERTM2, LINC00680, TET3, ERV3-1, ZNF841, RP13-210D15.9, LGALS17A, KDM7A, SPDYE2, ERVK3-1, BPIFB9P, CTD-2666L21.1, CLDN34, IDI2, RELCH, RP11-632K20.2, ZNF790, RPL23AP51, R3HDM2, ZNF571,
MRAP, CCDC150P1, NR2E3, RP11-407P15.1, RP11-157L3.6, GRIFIN, RP11-574E24.3, RP11-402G3.5, SNRK, ZFP90, ZNF559-ZNF177, GNRHR, EPB41L5, ATAD2B, DNM1P51, FGF10, HYCC2, RC3H1, ZNF780A, TMC3, CRYBG3, CYLD, RP11-697N18.3, ZNF451, LCOR,
TPTE2P2, MYO5C, CTC-295J13.3, RP11-419C5.2, RAB11FIP1P1, GS1-124K5.8, RP13-33H18.1, CLEC20A, ZNF551, LIMD1, SYNM, GTF2IP7, LONP2, DEFB109B, AFF1, ZNF431, SLC6A21P, UTY, RP11-236F9.2, RP3-472M2.2, ZNF587B, RP11-96C23.11, SIGLEC6, ZC3H6, XX-FW81066F1.2,
PTEN, FAM90A2P, RP11-1277A3.2, LINC00674, AFF4, OR2A1, PARP4P3, TRGV5, USP34, RP11-848P1.9, BMS1P3, CEP164P1, CHFR, CR848007.2, MYO9A, LMO7DN, CDYL2, OR5BK1P, ENPP7P2, PCGF3, ANKRD62P1, RP13-210D15.4, ADAM20P1, AC027682.1, ALG1L2,
GS1-114I9.3, NOTCH2NLA, RP11-605P22.1, ARSLP1, ZNF322, RP11-303G3.6, ZBTB32, FER1L5, ANKFN1, RAB40AL, CLVS2, RRN3P1, AC005779.2, MTURN, ZNF702P, SCAF8, PPP1R2P1, AP005242.1, ZNF137P, SPDYE18, CSH1, DEFB109A, AC025263.3, DASS-23B5.1, RP11-536C10.20

Transcription factor: ZNF701 (zinc finger protein 701)
